cytoplasmic ubiquitin ligase complex
Mus musculus, Gene Ontology annotations

A ubiquitin ligase complex found in the cytoplasm.

Identifier: GO:0000153
Parent terms: is a ubiquitin ligase complex; part of cytoplasm
Child terms with annotated genes: ER ubiquitin ligase complex (7); VCB complex (7)
Aspect: cellular component
Evidence codes: IDA direct assay; ISO sequence orthology

Genes annotated directly (4):
- Atg3 (autophagy related 3): part of, ISO
- Hdac6 (histone deacetylase 6): part of, IDA PMID:11689694
- Plaa (phospholipase A2, activating protein): part of, IDA PMID:11689694
- Vcp (valosin containing protein): part of, IDA PMID:11689694

Further genes annotated to more specific terms (14):
Rbx1, Vhl, Elobl, Os9, Sel1l, Elob, Erlec1, Neurl2, Herpud1, Fam8a1, Cul2, Eloc, Ube2j1, Syvn1
